transcription repressor complex
Xenopus tropicalis, Gene Ontology annotations

A protein complex that possesses activity that prevents or downregulates transcription.

Identifier: GO:0017053
Synonyms: transcription factor inhibitor complex; transcriptional repressor complex
Parent terms: is a transcription regulator complex
Child terms with annotated genes: RNA polymerase II transcription repressor complex (3)
Aspect: cellular component
Evidence codes: IBA biological aspect of ancestor; IEA electronic annotation; ISS sequence or structural similarity

Genes annotated directly (5):
- lin9 (lin-9 DREAM MuvB core complex component): part of, IEA
- hdac3 (histone deacetylase 3): part of, ISS
- tbx6 (T-box 6): part of, ISS
- insm1 (insulinoma associated 1): part of, ISS; IBA
- lin37 (lin-37 DREAM MuvB core complex component): part of, IEA

Genes annotated directly: part of, IBA (5):
rest, insm2, prdm10, gmnn, depdc1

Further genes annotated to more specific terms (3):
drap1, dr1, lin52
